RecQ family helicase-topoisomerase III complex
Saccharomyces cerevisiae S288C, Gene Ontology annotations

A complex containing a RecQ family helicase and a topoisomerase III homologue (a member of the topoisomerase type IA subfamily); may also include one or more additional proteins; conserved from E. coli to human.

Identifier: GO:0031422
Synonyms: RecQ helicase-Topo III complex
Parent terms: is a DNA helicase complex; part of chromosome
Aspect: cellular component
Evidence codes: IBA biological aspect of ancestor; IDA direct assay; IEA electronic annotation; IMP mutant phenotype; IPI physical interaction

Genes annotated directly (3):
- RMI1 (Rmi1p): part of, IPI with TOP3 PMID:15889139; IPI with SGS1 PMID:15889139; IDA PMID:15899853; IPI PMID:15899853
- SGS1 (ATP-dependent DNA helicase SGS1): is active in, IMP PMID:24038467 | part of, IPI with TOP3 PMID:15889139; IPI with RMI1 PMID:15889139; IDA PMID:15899853; IPI PMID:15899853; 2 more
- TOP3 (DNA topoisomerase 3): part of, IPI with SGS1 PMID:15889139; IPI with RMI1 PMID:15889139; IDA PMID:15899853; IPI PMID:15899853; 2 more
